Gene list: Decreased Embryo Size MP:0001698
Species: Mus musculus
Database: Enrichr library MGI Mammalian Phenotype Level 4 2024
Set type: genes associated with a phenotype
Resource: http://www.informatics.jax.org/

Genes (592):
T, Aatf, Cycs, F3, Wdr24, Daxx, Htr2b, Smo, Pdgfra, Acaca, Pdcd10, Tasp1, Zmiz1, Gjb2, Spring1, Smg1, Slc34a2, Efnb2, Nup98, Cops8, Npm1, Ywhaq, Scrib, Cnbp, Mest,
Dhfr, Hand2, Cul1, Rab10, Ptbp1, Ldb1, Rictor, Pip5k1c, Tcf7l1, Dolk, Rpl38, Lrp6, Nusap1, Dnaaf2, Fastkd5, Setd5, Tnf, Pik3cb, Kdm2a, Gtf2i, Chrd, Kdm8, Smad1, Yap1, Chmp5,
Rad51c, Mrpl3, Kif3b, Ctdp1, Katnb1, Dnm1l, Arf4, Traip, Tpt1, Fli1, Rdh10, Rspo3, Gata6, Kdr, Strn3, Tpk1, Cfl1, Kras, Phgdh, Notch1, Map3k7, Fam20b, Mfn1, Mesp2, Socs3,
Immt, Cc2d2a, Vangl2, Cenpo, Hsd17b12, Sos1, Ubr4, Srf, Hs6st1, Fgfr1, Crebbp, Epcam, Mrpl22, Fgfr2, Pelo, Arhgap35, Kdm2b, Rad9b, Bmp2, Lrp2, Cybb, Ctbp2, Sall4, Pak4, Mthfd1,
Foxb1, Frs2, Mad2l2, Eloa, Csnk2b, Nog, Gadd45gip1, Med31, Tmed2, Cert1, Carm1, Plac1, Wasf2, Snap25, Hand1, Rad54l2, Itgb1, Rnaseh1, Timm22, Pomt2, Ehmt2, Lmo4, Xbp1, Lmnb1, Hacd2,
Rbx1, Fosl1, Xrcc3, Myl1, Lhx1, Slc40a1, Mars2, Dab2, Sptssa, Snai1, Nodal, Dcp1a, Dclre1b, Fzr1, Smad2, Metap2, Cep135, Lpar4, Otx2, Tal1, Pinx1, Aars2, Foxh1, Cep20, Procr,
Lipt1, Cdc42, Elof1, Ncoa6, Nipbl, Zbtb17, Cdc20, Gcm1, Dot1l, Hif1a, Map2k5, Pxn, Cubn, Mdm4, Mecr, Tdg, Myc, Poglut1, Pnpla6, Surf1, MORC2, G6pdx, Prmt3, Erf, Arnt,
Sirt1, Ext1, Lama1, Tfdp1, Jak2, Nsdhl, Gli2, Pitx2, Sephs1, Nr6a1, Mmachc, Fgf8, Prdm1, Amot, Hira, Ppp2ca, Nup50, Ube2m, Arhgef7, Fadd, Tmem70, Stk11, Itgb8, Htt, Ufl1,
Qki, Ddc, Letm1, Ncoa3, Fgf3, Rnaseh2a, Pagr1a, Fhod3, Emg1, Elf5, Tfb1m, Psen1, Rangap1, Ppp3r1, Apc, Adam10, Mb, Isl1, Ccnf, Ercc6l, Taf13, Wt1, C1qbp, Ipo11, Ep300,
Ttbk2, Arid1a, Tle3, Raf1, Usp9x, Blm, Csk, Slc7a7, Sec23a, Rhbdf1, Col2a1, Ern1, Dld, Polg, Prdm15, Men1, Ankrd11, Slc8a1, Fbxw8, Gab1, Mlst8, F2, Mad2l1, Clpx, Slc31a1,
Rbbp6, Il6st, Mecom, Wnt3a, Dyrk1a, Casp8, Sp2, Axin1, Gata1, Slc39a4, Cenpa, Pikfyve, Nars2, Yy1, Lig1, Thoc1, Bmp10, Rttn, Met, Hgf, Ciapin1, Hemk2, Aurka, Kif11, Gatad2a, Kdm6a,
Kcnh2, Nkx2-5, Atp2c1, Rheb, Aifm1, Nprl2, Vcl, Dad1, Mthfd1l, Hgs, Piga, Hsd17b7, Slc25a19, Pten, Ubc, Dpy30, Ovol2, Sptan1, Ttn, Lemd2, Ylpm1, Lonp1, Cited2, Bcs1l, Atp2a2,
Ddx6, Fech, Bcl9l, Diaph3, Cul7, Pdha1, Mnt, Stat3, Txnrd1, Hemgn, Jag1, Shh, Shmt2, Ror2, Apob, Elp1, Jarid2, Stxbp3, Mterf4, Aph1a, Tcea1, Colgalt1, Sptbn1, Wdhd1, Nfatc3,
Ppp1r8, Smc6, Gata4, Txn2, Exoc4, Prkar1a, Gcsh, Fgg, Pisd, Becn1, Rad50, Pax6, Rraga, Washc4, Sdhaf2, Dzip1, Elp2, Ncstn, Tsc2, Esrrb, Mfn2, Lmbrd1, Gjc1, Arap3, Afdn,
Ccdc134, Thap11, Acvr1, Tlk2, Commd1, Fen1, Chd1, Tbx1, Rps6kb1, E4f1, Pth1r, Paxip1, Huwe1, Pik3c3, Zfx, ZNF274, Nasp, Hnf4a, Brca1, Disp1, Rtel1, Mrps18c, Sp1, Ranbp1, Ezh2,
Exosc1, Cops5, Borcs6, Hlcs, Bmpr1a, Enpp2, Cul4b, Hsp90b1, Rab11a, Rad51, Xrcc2, Wasl, Smoc1, Epb41l5, Tjp2, Rpl24, Supv3l1, Vezf1, Pparg, Zfr, Rac1, Mycn, Slc2a1, Glrx3, Vcan, Csde1,
Grhl3, Dnmt3b, Myh9, Ddx11, Nedd4, Nfe2l1, Gcn1, Tgfbr2, Brd2, Dap3, Tjp1, Fxn, Pole4, Pofut1, Mrm3, Usp22, Tsc1, Rev3l, Il11ra1, Tnnt2, Tial1, Numb, Rnaseh2b, Med23, Ubp1,
Rbms1, Ubr5, Tpm1, Ptk2, Reck, Tmod1, Kcnq1ot1, Max, Mgat1, 4933427D14Rik, Hnf1b, Chrng, Suz12, Hes1, Klf2, Tfap2c, Egfr, Pak2, Cdk13, Kat2a, Nr5a2, Mapk7, Fktn, Pgp, Mtch2,
Set, Rapgef2, Tra2b, Med1, Mesp1, Rbl2, Nes, Aurkb, Ppp1r35, Kif5b, Arl8b, Tgfbr1, Grhl2, Eng, P4ha1, Lias, Rasa1, Plod2, Hmgcl, Hus1, Ddrgk1, Palb2, Smad5, Dag1, Fbxw7,
Dsp, Ugcg, Pnpla1, Trim33, Ptprj, Ssbp3, Aldh1a2, Snx13, Tsg101, Plk4, Ccdc59, Lmo2, Ets2, Pdia3, Bmp5, B4galt5, Hspd1, Ipmk, F2r, Mtor, Eno1, Ap2s1, Braf, Zfp36l1, Cfap276,
Traf4, Akap17a, Itpk1, Ecsit, Kif3a, Scn5a, Furin, Sbds, Xrcc1, Ppil1, Ndufa9, Metrn, Ybx1, Rb1, Picalm, Ddx59, Hspg2, Gpx4, Xist, Pax3, Pold1, Nbn, Map2k1, Rasip1, Cul3,
Rad9a, Ska2, Smad4, Lims1, Ndufs8, Sumo2, Erg, Greb1l, Isca1, Slk, Grk2, Cse1l, Sulf2, Tacc3, Bptf, Tln1, Pdpk1, Hhat, Pkd1, Usp7, Myo10, Lats2, Med24, Mapk1, Ncor1,
Icmt, Opa1, Eif3e, Hcfc1, Actr8, Pknox1, Ndufa13, Vcam1, Utp3, Hic1, Tgs1, Coq7, Arhgap1, Casc3, Cenpu, Rexo2, Pou2f1, Etv2, Foxa2, Dicer1, Ctnnb1, Rnaseh2c, Mthfd2, Fn1, Kat14,
Zfpm1, Plod3, Ptprb, Mdm2, Mrpl44, Gtf2ird1, Pik3ca, Dph1, Dnajb6, Dnajc24, Top2b, Lig3, Trpm7, Brca2, Zdhhc16
